Organism: Mus musculus
Source: Gene Ontology annotations
Aspect: molecular function
Evidence codes: IDA direct assay; IEA electronic annotation; ISO sequence orthology; ISS sequence or structural similarity

Genes annotated directly (3):
- Slc19a1 (solute carrier family 19 (folate transporter), member 1): enables, IDA PMID:9111015; IDA PMID:9748272; IEA; ISO
- Slc25a32 (solute carrier family 25, member 32): enables, ISO PMID:21768094
- Slc46a1 (solute carrier family 46, member 1): enables, IDA PMID:17962486; ISS; IEA; ISO

Shown not to apply (2):
- Pdpn (podoplanin): enables, IDA PMID:12032185
- Slc19a3 (solute carrier family 19, member 3): enables, ISO PMID:11731220

GO term: folic acid transmembrane transporter activity
Enables the transfer of folic acid (pteroylglutamic acid) from one side of a membrane to the other. Folic acid is widely distributed as a member of the vitamin B complex and is essential for the synthesis of purine and pyrimidines.
Identifier: GO:0008517
Synonyms: folate transmembrane transporter activity; folate transporter activity; vitamin B9 transporter activity; vitamin M transporter activity
Parent terms: is a dicarboxylic acid transmembrane transporter activity; is a modified amino acid transmembrane transporter activity; is a vitamin transmembrane transporter activity
Child terms with annotated genes: folate:monoatomic anion antiporter activity (1); folic acid:proton symporter activity (1)
